# lamellipodium assembly

Organism: Danio rerio
Source: Gene Ontology annotations
Aspect: biological process
Evidence codes: IBA biological aspect of ancestor; IDA direct assay; ISS sequence or structural similarity

Formation of a lamellipodium, a thin sheetlike extension of the surface of a migrating cell.

Genes annotated directly (4):
- robo4 (roundabout, axon guidance receptor, homolog 4 (Drosophila)): acts upstream of or within, IDA PMID:16481322
- arhgef7b (Rho guanine nucleotide exchange factor 7b): involved in, IBA
- cyfip1 (cytoplasmic FMR1 interacting protein 1): involved in, ISS; IBA
- spata13 (spermatogenesis associated 13): involved in, IBA

Identifier: GO:0030032
Synonyms: lamellipodium biosynthesis; lamellipodium formation
Parent terms: is a lamellipodium organization; is a plasma membrane bounded cell projection assembly
